Organism: Canis lupus familiaris
Source: Gene Ontology annotations
Aspect: biological process
Evidence codes: IEA electronic annotation; ISS sequence or structural similarity

Genes annotated directly (1):
- ADCY5 (adenylate cyclase 5): involved in, IEA; ISS

Genes annotated directly: involved in, IEA (6):
NR1D1 NR1H4 SLC9B2 SRI STXBP4 ZBED6

Further genes annotated to more specific terms (10):
- TRPM5 (transient receptor potential cation channel subfamily M member 5)
- ADRA2A (adrenoceptor alpha 2A)
- PIM3 (Pim-3 proto-oncogene, serine/threonine kinase)
- C2CD2L (C2CD2 like)
- RFX6 (regulatory factor X6)
- STX4 (syntaxin 4)
- SLC2A2 (solute carrier family 2 member 2)
- MLXIPL (MLX interacting protein like)
- KLF7 (KLF transcription factor 7)
- GCG (glucagon)

GO term: regulation of insulin secretion involved in cellular response to glucose stimulus
Any process that modulates the frequency, rate or extent of the regulated release of insulin that contributes to the response of a cell to glucose.
Identifier: GO:0061178
Synonyms: regulation of insulin secretion in response to glucose
Parent terms: is a regulation of insulin secretion; is a regulation of cellular localization
Regulates: regulates insulin secretion involved in cellular response to glucose stimulus
Child terms with annotated genes: positive regulation of insulin secretion involved in cellular response to glucose stimulus (8); negative regulation of insulin secretion involved in cellular response to glucose stimulus (3)
